# autosomal recessive nonsyndromic deafness 104

Organism: Xenopus laevis
Source: Alliance of Genome Resources disease annotations
Evidence codes: IEA electronic annotation

An autosomal recessive nonsyndromic deafness that has material basis in mutation in the FAM65B gene on chromosome 6p22.

Associated genes (2):
- ripor2.L (RHO family interacting cell polarization regulator 2 L homeolog): implicated via orthology, IEA based on RIPOR2 (Hsa)
- ripor2.S (RHO family interacting cell polarization regulator 2 S homeolog): implicated via orthology, IEA based on RIPOR2 (Hsa)

Identifier: DOID:0110465
Synonyms: autosomal recessive deafness 104; DEAFNESS, AUTOSOMAL RECESSIVE 104; DFNB104
Parent terms: is a autosomal recessive nonsyndromic deafness
